Organism: Saccharomyces cerevisiae
Source: YeastCyc, ConsensusPathDB

Genes (7):
DIA3 PHO11 PHO12 PHO3 PHO5 THI6 THI80

Pathway: thiamin diphosphate biosynthesis IV (eukaryotes)
